GO term: positive regulation of double-strand break repair via nonhomologous end joining
Species: Bos taurus
Database: Gene Ontology annotations
Description: Any process that activates or increases the frequency, rate or extent of double-strand break repair via nonhomologous end joining.
Identifier: GO:2001034
Synonyms: positive regulation of NHEJ
Parent terms: is a positive regulation of double-strand break repair; is a regulation of double-strand break repair via nonhomologous end joining
Regulates: positively regulates double-strand break repair via nonhomologous end joining
Aspect: biological process
Evidence codes: IBA biological aspect of ancestor; IEA electronic annotation; ISS sequence or structural similarity

Genes annotated directly (3):
- WRAP53 (WD repeat containing antisense to TP53): involved in, IEA; ISS
- SHLD1 (shieldin complex subunit 1): involved in, IBA
- KMT5B (lysine methyltransferase 5B): involved in, IEA; ISS

Genes annotated directly: involved in, IEA (5):
- CYREN (cell cycle regulator of NHEJ)
- KMT5C (lysine methyltransferase 5C)
- MAD2L2 (mitotic arrest deficient 2 like 2)
- PNKP (polynucleotide kinase 3'-phosphatase)
- RIF1 (replication timing regulatory factor 1)
